Relations of Homo sapiens FASTKD1 in curated interaction databases, through Pathway Commons

FASTKD1 interacts with AARS2 (BioGRID) [PMID 34079125]; AIFM1 (BioGRID) [PMID 33961781]; AK4 (BioGRID) [PMID 33961781]; AMACR (BioGRID) [PMID 33961781]; APLNR (IntAct/BioGRID) [PMID 28514442, 33961781]; AQP3 (BioGRID) [PMID 33961781]; ARHGAP23 (IntAct/BioGRID) [PMID 32203420]; ARL13B (IntAct/BioGRID) [PMID 26186194, 28514442, 33961781]; AVPR2 (BioGRID) [PMID 33961781]; BSG (IntAct/BioGRID) [PMID 26186194, 28514442, 33961781]; CCDC90B (BioGRID) [PMID 32877691]; CCNF (BioGRID) [PMID 36114006]; CD70 (BioGRID) [PMID 33961781]; CD80 (BioGRID) [PMID 33961781]; CHRM3 (IntAct/BioGRID) [PMID 28514442, 33961781]; CLEC2B (BioGRID) [PMID 33961781]; CLEC2D (IntAct/BioGRID) [PMID 28514442, 33961781]; CLEC4E (BioGRID) [PMID 33961781]; CMKLR1 (BioGRID) [PMID 33961781]; COX8A (BioGRID) [PMID 34079125]; CS (BioGRID) [PMID 34079125]; CXCR4 (BioGRID) [PMID 33961781]; EIF2S3 (IntAct) [PMID 32814053]; F2RL1 (BioGRID) [PMID 33961781]; FAM174A (IntAct/BioGRID) [PMID 28514442, 33961781].
FASTKD1 interacts with FAM234A (BioGRID) [PMID 33961781]; FASTKD5 (BioGRID) [PMID 32877691]; FPR1 (BioGRID) [PMID 33961781]; GCGR (BioGRID) [PMID 33961781]; GFAP (IntAct) [PMID 32814053]; GFM1 (BioGRID) [PMID 32877691]; GML (BioGRID) [PMID 33961781]; GPR17 (BioGRID) [PMID 33961781]; GPR182 (BioGRID) [PMID 33961781]; GPR45 (BioGRID) [PMID 33961781]; GPR55 (BioGRID) [PMID 33961781]; GRN (IntAct) [PMID 32814053]; GYPA (BioGRID) [PMID 33961781]; HCRTR2 (BioGRID) [PMID 33961781]; HCST (BioGRID) [PMID 33961781]; HLA-B (BioGRID) [PMID 33961781]; HLA-C (BioGRID) [PMID 33961781]; HLA-DMB (BioGRID) [PMID 33961781]; HMGCL (BioGRID) [PMID 33961781]; HSPA2 (IntAct) [PMID 32814053]; HTT (IntAct) [PMID 32814053]; IL2RA (BioGRID) [PMID 33961781]; JPH3 (IntAct) [PMID 32814053]; KIF1B (IntAct) [PMID 32814053]; KIR2DL4 (BioGRID) [PMID 33961781].
FASTKD1 interacts with KIR2DS2 (IntAct/BioGRID) [PMID 26186194, 28514442]; KLRB1 (BioGRID) [PMID 33961781]; KLRD1 (BioGRID) [PMID 33961781]; LAMP3 (IntAct/BioGRID) [PMID 28514442, 33961781]; LPAR4 (IntAct/BioGRID) [PMID 28514442, 33961781]; LPAR6 (BioGRID) [PMID 26186194]; LRRK2 (IntAct) [PMID 31046837]; LRRN4CL (BioGRID) [PMID 33961781]; MAS1 (IntAct/BioGRID) [PMID 28514442, 33961781]; MCUR1 (BioGRID) [PMID 32877691]; MDH2 (BioGRID) [PMID 32877691]; MFSD4A (BioGRID) [PMID 33961781]; MGARP (BioGRID) [PMID 33961781]; MLNR (BioGRID) [PMID 33961781]; MRPL58 (IntAct) [PMID 20186120]; MYC (IntAct) [PMID 21150319]; NAAA (BioGRID) [PMID 33961781]; NEFL (IntAct) [PMID 32814053]; NPTN (BioGRID) [PMID 33961781]; NPY2R (IntAct/BioGRID) [PMID 28514442, 33961781]; OPALIN (BioGRID) [PMID 33961781]; OPRM1 (IntAct/BioGRID) [PMID 28514442, 33961781]; P2RY10 (BioGRID) [PMID 33961781]; P2RY8 (BioGRID) [PMID 33961781]; P4HB (IntAct) [PMID 32814053].
FASTKD1 interacts with PDHA1 (BioGRID) [PMID 34079125]; PRNP (BioGRID) [PMID 36543142]; PRSS50 (BioGRID) [PMID 33961781]; PTH1R (BioGRID) [PMID 33961781]; PTH2R (BioGRID) [PMID 33961781]; RAMP3 (BioGRID) [PMID 33961781]; SCN2B (IntAct/BioGRID) [PMID 26186194, 28514442, 33961781]; SLC16A11 (IntAct) [PMID 28666119]; SLC2A1 (BioGRID) [PMID 33961781]; SLC2A12 (BioGRID) [PMID 33961781]; SPDEF (IntAct/BioGRID) [PMID 26186194, 28514442, 33961781]; SSBP1 (BioGRID) [PMID 32877691]; STARD3NL (BioGRID) [PMID 33961781]; STK16 (BioGRID) [PMID 33961781]; TACSTD2 (BioGRID) [PMID 33961781]; TMEM9 (BioGRID) [PMID 33961781]; TMEM9B (BioGRID) [PMID 33961781]; TNFSF14 (BioGRID) [PMID 33961781]; TRIM55 (IntAct/BioGRID) [PMID 31391242]; TRIM63 (IntAct/BioGRID) [PMID 31391242]; TRIM67 (BioGRID) [PMID 36215168]; TRUB2 (BioGRID) [PMID 32877691]; UPK2 (BioGRID) [PMID 33961781]; VIPR1 (BioGRID) [PMID 33961781]; VIPR2 (IntAct/BioGRID) [PMID 28514442, 33961781].
FASTKD1 interacts with VSIG4 (BioGRID) [PMID 33961781]; VSTM1 (BioGRID) [PMID 33961781]; WFS1 (IntAct) [PMID 32814053].